GO term: regulation of phenotypic switching
Species: Homo sapiens
Database: Gene Ontology annotations
Description: Any process that modulates the frequency, rate or extent of phenotypic switching.
Identifier: GO:1900239
Parent terms: is a regulation of cellular process
Regulates: regulates phenotypic switching
Child terms with annotated genes: negative regulation of phenotypic switching (1); positive regulation of phenotypic switching (2)
Aspect: biological process
Evidence codes: IEA electronic annotation; ISS sequence or structural similarity

Genes annotated directly (4):
- MIR143 (microRNA 143): involved in, ISS (occurs in carotid artery segment)
- MIR145 (microRNA 145): involved in, ISS (occurs in carotid artery segment); ISS
- MIR199B (microRNA 199b): involved in, ISS
- MYOCD (myocardin): involved in, IEA

Further genes annotated to more specific terms (3):
- SOD2 (superoxide dismutase 2)
- MIR140 (microRNA 140)
- DNMT1 (DNA methyltransferase 1)
